Gene list: vdac3
Organism: Homo sapiens
Source: Harmonizome dataset GeneRIF Biological Term Annotations
Set type: biological term
Association: gene-biological term associations from literature-supported statements describing functions of genes
Measurement: association by literature curation
voltage-dependent anion channel 3. This gene encodes a voltage-dependent anion channel (VDAC), and belongs to the mitochondrial porin family. VDACs are small, integral membrane proteins that traverse the outer mitochondrial membrane and conduct ATP and other small metabolites. They are known to bind several kinases of intermediary metabolism, thought to be involved in translocation of adenine nucleotides, and are hypothesized to form part of the mitochondrial permeability transition pore, which results in the release of cytochrome c at the onset of apoptotic cell death. Alternatively transcript variants encoding different isoforms have been described for this gene. [provided by RefSeq, Oct 2011] (NCBI Entrez Gene Database, 7419)

Genes (4):
- TTK (TTK protein kinase)
- VDAC1 (voltage dependent anion channel 1)
- VDAC2 (voltage dependent anion channel 2)
- VDAC3 (voltage dependent anion channel 3)
